Procainamide (Antiarrhythmic) Action Pathway
Rattus norvegicus, PathWhiz, Enrichment Map gene sets

Identifier: PW000377
Note: members projected from human orthologs

Genes (39):
- Abcc8 (ATP binding cassette subfamily C member 8)
- Abcc9 (ATP binding cassette subfamily C member 9)
- Adrb1 (adrenoceptor beta 1)
- Atp1a1 (ATPase Na+/K+ transporting subunit alpha 1)
- Atp1a2 (ATPase Na+/K+ transporting subunit alpha 2)
- Atp1a3 (ATPase Na+/K+ transporting subunit alpha 3)
- Atp1a4 (ATPase Na+/K+ transporting subunit alpha 4)
- Atp1b1 (ATPase Na+/K+ transporting subunit beta 1)
- Atp1b2 (ATPase Na+/K+ transporting subunit beta 2)
- Atp1b3 (ATPase Na+/K+ transporting subunit beta 3)
- Atp2a2 (ATPase sarcoplasmic/endoplasmic reticulum Ca2+ transporting 2)
- Cacna1c (calcium voltage-gated channel subunit alpha1 C)
- Cacna1g (calcium voltage-gated channel subunit alpha1 G)
- Cacna1h (calcium voltage-gated channel subunit alpha1 H)
- Cacna2d2 (calcium voltage-gated channel auxiliary subunit alpha2delta 2)
- Cacnb1 (calcium voltage-gated channel auxiliary subunit beta 1)
- Chrm2 (cholinergic receptor, muscarinic 2)
- Dlg1 (discs large MAGUK scaffold protein 1)
- Fxyd2 (FXYD domain-containing ion transport regulator 2)
- Hcn4 (hyperpolarization activated cyclic nucleotide-gated potassium channel 4)
- Kcna5 (potassium voltage-gated channel subfamily A member 5)
- Kcnd3 (potassium voltage-gated channel subfamily D member 3)
- Kcne1 (potassium voltage-gated channel subfamily E regulatory subunit 1)
- Kcne2 (potassium voltage-gated channel subfamily E regulatory subunit 2)
- Kcnh2 (potassium voltage-gated channel subfamily H member 2)
- Kcnj11 (potassium inwardly-rectifying channel, subfamily J, member 11)
- Kcnj2 (potassium inwardly-rectifying channel, subfamily J, member 2)
- Kcnj3 (potassium inwardly-rectifying channel, subfamily J, member 3)
- Kcnj4 (potassium inwardly-rectifying channel, subfamily J, member 4)
- Kcnj5 (potassium inwardly-rectifying channel, subfamily J, member 5)
- Kcnj8 (potassium inwardly-rectifying channel, subfamily J, member 8)
- Kcnk1 (potassium two pore domain channel subfamily K member 1)
- Kcnq1 (potassium voltage-gated channel subfamily Q member 1)
- Prkaca (protein kinase cAMP-activated catalytic subunit alpha)
- Scn5a (sodium voltage-gated channel alpha subunit 5)
- Slc8a1 (solute carrier family 8 member A1)
- Snta1 (syntrophin, alpha 1)
- Sntb1 (syntrophin, beta 1)
- Tpm2 (tropomyosin 2)
